Compound: RIFAMYCIN SODIUM
Species: Homo sapiens
Database: Probes & Drugs

Targets (4):
- RPOA: inhibitor; drug target
- RPOB: inhibitor; drug target
- RPOZ: inhibitor; drug target
- RPOC: inhibitor; drug target
